# protein tag activity

Organism: Drosophila melanogaster
Source: Gene Ontology annotations
Aspect: molecular function
Evidence codes: IBA biological aspect of ancestor; IDA direct assay; ISS sequence or structural similarity; NAS non-traceable author statement

A molecular function exhibited by a protein that is covalently attached (AKA tagged or conjugated) to another protein where it acts as a marker, recognized by the cellular apparatus to target the tagged protein for some cellular process such as modification, sequestration, transport or degradation.

Genes annotated directly (8):
- Atg8a (Autophagy-related 8a): enables, ISS
- Atg8b (Autophagy-related 8b): enables, ISS
- CG12725 (uncharacterized protein): enables, IBA
- Nedd8 (Nedd8 ubiquitin like modifier): enables, IDA (has input Cul1) PMID:12231629; NAS PMID:15843622; NAS PMID:16127432; IBA
- Sumo (Small ubiquitin like modifier): enables, IDA (has input dl) PMID:10660560; IDA PMID:11756545; IBA
- ubl (ubiquitin like): enables, IBA
- Ufm1 (Ubiquitin-fold modifier 1): enables, IDA (part of protein ufmylation; occurs in cytosol) PMID:37086384
- Urm1 (Ubiquitin-related modifier 1): enables, IBA

Genes annotated directly: enables, ISS; IBA (6):
Atg12, CG11700, Ubi-p63E, RpL40, Ubi-p5E, RpS27A

Identifier: GO:0031386
Synonyms: protein tag; ubiquitin-like protein modifier
Parent terms: is a molecular tag activity
